# PMC9548179-11658 2022 390 MOESM3 ESM.xlsx-03 DEG NC Sh sh-LowExp-Exosomal DNAJB11 Promotes The Development Of Pancreatic Cancer By Modulating EGFR MAPK Pathway EGFR

Organism: Homo sapiens
Source: Enrichr library Rummagene kinases
Set type: gene sets mined from supplementary tables of open-access papers
Resource: https://rummagene.com/

Genes (1443):
BDKRB2, TBC1D9, KCTD17, ARHGAP18, TMEM54, CA9, ANO1, NUDC, UGT1A9, RPE, CRIP2, SCCPDH, TBX6, WNT10B, EFNB1, MRPS34, ST14, COPS6, STAT5A, IVD, MCM3, ESCO2, FAM234B, AKR1B10, TRPT1,
OSGEPL1, PALLD, MMS22L, DECR2, PARPBP, IFT172, AGK, HSD17B2, MAPK3, SLC39A11, TTLL12, EXOC3L4, GNE, EIPR1, BID, SH3BGRL, APOBEC3D, GGT1, DLAT, CCDC102A, GALC, SLC4A11, TMEM53, G6PC3, PSRC1,
TMCO4, XDH, KLHL3, FAXDC2, ABHD6, APOL4, ACSF2, AMOTL1, DUSP14, PPP2R2C, EFNA2, CCDC74A, LGALS3BP, HDAC1, EHHADH, FBXO41, RBBP9, FUCA1, CNTNAP3B, ARRDC1, ZNF722, ITGBL1, GCOM1, WNK4, AGFG2,
KPNA7, RACGAP1, CTXN1, CFI, CFL1, BCL2L14, BRI3BP, ATG16L2, RPP40, PIP5K1B, XPA, OVOL1, DNAAF11, C1QTNF12, JMJD8, UBE2L6, CYB5A, ADA, IGFBP2, F5, POLD1, DKK1, TAPBPL, SKP2, PFKL,
COX15, SLC35D3, SPON1, PBXIP1, PARD6A, RASL11A, SARS2, ME1, TNFRSF18, IFI30, FANCB, GPA33, SLC25A10, SH2B3, VOPP1, PDGFB, DMXL2, TBC1D1, PXMP2, BDH1, FOXP1, TFF2, FAM216A, SLC6A20, PADI1,
CGREF1, ANKRD39, TAP2, APOBEC3B, SLC4A3, OSBPL1A, GCNT3, GMNN, GGT3P, EPHX2, HMGN5, TPI1, ADRB2, MUC5B, GBP1, ATP8B1, ARRB1, NUBPL, ANKEF1, MFGE8, LXN, RAB29, NNT, GNG11, GPR153,
CTSD, SLC68A1, CEACAM1, CCNJL, IL1RAPL1, CDS1, ALDH7A1, HOXB13, CARHSP1, AGL, SULT1A4, HSPG2, RAB40B, TM4SF1, HINT2, BBS9, TNFAIP2, ELAVL1, CHD1L, SMC3, MAN1A1, ENPP4, ANO7, JAG2, BMI1,
LPGAT1, MKI67, HSPB1, ANXA4, THBS1, TSPAN15, ZDHHC14, RGCC, CYP2B6, MRPS9, SSTR5, DPEP1, LMO4, HS3ST3B1, ZNF486, PLEKHA7, SGSM2, BICDL1, KCNQ3, ADAP1, TMEM109, BIRC7, SUMO1, CNKSR3, AK7,
MDH1, ABCC2, IFIT3, KRT80, CEMIP2, COL18A1, LIMS2, SACK1D, SCP2, CDC7, MTHFD1, PHACTR3, SEPTIN6, TBC1D4, CD82, RAMP1, HOXA13, CENPS, RGS19, STN1, LGALS9B, MRPS35, ATP6V0E2, PAPSS1, DPP3,
TPX2, FOXA1, PRXL2B, WDR76, PSMB3, DENND2B, CALHM3, PDZK1IP1, CCNB1, AP1S3, UBE2C, PSG3, AQP7P3, CAPG, EMB, HCFC1, PTRHD1, PRRX2, DGAT2, SLC9A2, ESAM, SPIRE2, ELF3, THOP1, IGSF9,
CENPF, PIGU, PLAAT3, MINDY4, MCCC1, MYZAP, UGT1A7, FGFR4, RCOR2, RAB7B, UGT1A10, SIAE, HSPA12A, GSN, CALML4, MMP11, CAMK2G, MERTK, TMEM161A, PBX1, PLAT, PPP1R1B, FAM185A, TMTC1, NUP107,
DAB2, CNN3, TSPAN3, APOL6, FOXQ1, KITLG, CLDN2, STYX, SACK1E, DHCR24, DTYMK, CDK18, SH3BP1, RAB15, CLDN3, BUB1B-PAK6, PROS1, PMEL, PHB1, TRIM69, SPNS2, SUOX, HLTF, METRN, TJP2,
ITGAV, POLQ, PARP1, CD109, KRT7, PCSK9, BTNL9, BDNF, MACIR, PSG1, DDC, ACTR6, GM2A, CYP3A43, BIRC5, STXBP4, MEIS1, DDX60, PABIR2, DNPH1, IFNGR1, PCYT2, DAXX, LPIN3, ANXA10,
MYH15, RAD54L, FECH, TMPRSS5, MYH14, PAM, ALDH3A1, FANK1, ADRA1B, POMT1, IGFBP4, UQCRQ, ADGRL1, TPCN1, RNF208, SECTM1, ZNF569, DDX11L8, SPOCD1, FOLR1, DPP4, CKMT1B, TK1, LRP1, GATB,
FMN1, TMEM151A, CDCA7, MPZL2, CCHCR1, MYBL2, CDON, PAK6, SLC37A4, IFI27, STMN1, ALDH2, ITM2C, SRPX, VANGL1, ALPI, NR0B2, TRAPPC14, AQP7, ABHD17A, TAOK3, SNRNP25, P2RY2, FUT2, RTP4,
SLC25A23, PPM1L, SEMA3C, S100A4, TMEM63B, ALDH3A2, NCAPH, HR, ROR1, NRGN, BMP7, MSLN, PLK1, RIDA, CASTOR2, TPD52L1, C1QTNF6, SMYD3, ACP6, PCDHGB2, FLOT2, CCDC34, SULT1A1, MUC13, NPNT,
SYTL2, CDKN2C, TXNRD3, TMEM139, SLC1A1, KLK11, FADS2, G6PD, DNAH3, LAMB2, CCNE1, ARMC6, HSH2D, DNA2, ABCC6, ACADS, TFRC, CCND3, TMEM132A, CACNB3, FPGS, ZNF679, ERMP1, SH3RF2, UQCR11,
TTLL1, PBK, PLB1, SH3PXD2A, SORL1, GLTPD2, PCOLCE2, REG4, PML, APOBEC3H, MARCKSL1, NHERF1, SELPLG, ARSJ, NUP210, SLC37A1, GSDMD, LYZ, CDCA3, FASTKD1, NMB, MGAM2, PCDH7, ALDH18A1, ST3GAL5,
IL15RA, IFIT1B, B4GAT1, ZNF692, FGF19, MCCC2, TCAF1, TMIGD1, IFI27L2, EFL1, ALPP, SYDE2, CHN2, GAL3ST1, ATPAF2, GARNL3, MAML2, ALDH5A1, RGL1, MT-ND6, LGMN, GBP2, OPN3, PCDH1, RAPGEF5,
PLA2G15, PLAU, DDAH1, STAP2, NIPSNAP1, SLC19A1, EFNA4, SH3BGRL2, LGR6, NEIL3, HPSE, FAM234A, RPS6KA1, RGS9, BTD, LRP8, MGAT5, ITGA10, PRSS51, ST3GAL4, MPI, CCDC88C, RDH5, SMPD3, TCN2,
EEPD1, PPM1N, CTSH, CHRNA5, RAB17, CCDC198, PSCA, RIN3, JPH1, MSI2, WARS2, TJP3, SH3TC2, VIPR1, TMEM140, FAM53B, ACOX1, NDUFB10, ADAMTS15, SLC9A7, NUDT18, CXCL16, ID1, TCTN2, CCDC61,
DUSP9, SPON2, MRPL1, POFUT1, PERP, RHBDL1, MRAP2, SPAAR, AKR1C3, PLCE1, APLP1, SLFN12L, CENPM, COL7A1, DCTPP1, LHPP, CASTOR3P, CNNM1, TEX15, MYPOP, NDUFA13, CYP3A5, SNAPIN, AKR7A2, FAT1,
SEC16B, ATP5F1D, CSF1, FABP3, CYB5B, TNFRSF21, UNC5B, HMBS, TMX1, ABHD2, DUSP19, FABP5P3, CCDC134, EPHA4, FANCI, CORO6, LMNB2, UGT1A8, RWDD2B, CDKL1, TMEM129, TESC, CDHR3, LYSMD2, SLC29A1,
CEP55, SYCP2, ABCC4, GRAMD4, AXIN2, MTMR4, CEP131, IFIT2, CCNA2, BSCL2, GGT2P, TM4SF4, NEK2, UBE2T, ACE2, COBLL1, SNX5, RITA1, CD320, BCAT2, CD55, GOLGA7B, SHMT1, MYLK, SLC35G1,
ACO2, TCEA3, PAQR8, LBH, RAD51AP1, PFKM, TMEM150B, ANXA13, FRRS1, MYOM3, STRA6, ANK3, ATP8B3, ITGA5, SLC45A3, RAB40AL, SNX10, CCDC74B, PFAS, CD74, DLG4, EPPK1, MANSC1, LRRC1, ETV6,
LGR5, SLC37A2, ZDHHC21, PDHB, GJA3, PYCARD, LGALS9C, HMOX1, PIR, MNX1, PITPNM3, WDCP, RRM1, ERMAP, CYTIP, NUDT8, PIM2, OAS3, THRA, SLC5A3, EGFLAM, SLC20A1, RFXANK, DDX12P, RSPH1,
FCGBP, TRIOBP, BCKDHB, PIK3R2, LAD1, MRPS6, MSH2, TRAPPC9, SLC47A1, SLC29A2, ADGRG1, DAB2IP, NDC1, PYROXD2, LFNG, SHROOM1, MTX1, RASL12, DST, FAM20C, CEP70, USP41P, ARL14, POC1B, ACKR4,
FCSK, CHCHD6, TDRD7, AKR1B15, NCS1, KLK7, DYNC2LI1, PRIM2, AKR1C2, SRSF7, MB, SPRY1, LCN12, CNTNAP3C, NRCAM, ARTN, MMP7, KDF1, NOG, STAU2, DNTTIP1, CTSS, KHK, MGST2, MRPL9,
RECQL4, PMAIP1, DHX58, INPP4B, ONECUT3, ERBB2, ALAD, MTFR2, METTL26, RBPMS2, NDC80, KLHDC7B, MANEA, NDUFB7, CDC42EP5, VWA8, STK36, PRSS23, ZNF362, GPX2, PNPLA6, MUC1, RNF20, PIK3R1, ORC1,
DHRS13, MSRB1, ALDH1A1, IL20RA, CENPU, ANKRD16, ARHGEF39, MAPRE3, C2CD2, LRRC45, TUBA1B, RFC2, ALKBH8, EPHX1, MROH6, SLC12A9, MAN2B2, LYRM1, IFI44, ARHGEF10L, KNTC1, GATM, FIGNL1, FKBP9, CRIM1,
AMACR, LMBRD2, PSG8, SLC33A2, GBP3, POF1B, RNF128, AOC1, SYTL5, GAREM1, NME1, COQ3, LRRCC1, SLFN11, ADAM9, TMED4, PAG1, USP18, NMUR2, KAT14, DGLUCY, SAPCD2, UNC93B1, VSTM2L, TRIM62,
NIPAL3, SHISA4, RAC3, APOBEC3G, KLK10, CREB3L1, TRANK1, TMPRSS2, RARRES1, THEM6, PSPH, CDCA7L, MIPEP, COPG2, PARVA, ZNF488, PARP4, SLC17A5, BOP1, ALPG, ARHGEF40, SCRN2, IFI27L1, ZG16B, TNFSF10,
HDAC9, CORO2A, NDUFS8, POU2F3, NBL1, LRRC66, FBXO44, CXXC5, RBM45, C1QTNF1, LOXL4, OAS1, SHISAL1, SMAD6, SNTA1, F2RL1, FAM81A, TCIM, CAP2, FAR2, TSKU, CGN, LGALS2, TPD52, L2HGDH,
PXK, APOBEC1, FEZ2, SLX1A, HRCT1, CAT, FAS, LIG1, MEX3A, RIN2, GMCL1, GALNT10, SP6, DPYSL2, GSTK1, TMEM143, TNS3, MCRIP2, DEPTOR, GGTLC3, AKR7A3, PSMB10, IL18, MELK, TRIM29,
TWF2, DLG3, PTPN6, PICK1, KIF3C, PTGIS, LY6E, STC1, FIG4, IQCE, SCARB1, AURKB, HMGN3, TMPRSS3, ETFB, JUP, NES, COL9A3, ANXA9, BRSK2, IFIH1, NPR2, PODXL, SULT1A2, NR1H3,
SEPTIN1, CDH3, MDFIC, PLBD1, DHCR7, ZNF521, PRR5L, THYN1, ESPL1, PAPSS2, TSPAN1, PANK1, GPER1, EME2, CHD4, APOL2, KCNC4, SLX1B, SLC1A7, PRR29, RAB26, DNAJB11, SMARCD3, ACTN4, STUB1,
ADI1, MTMR1, CHID1, LGALS9, ZNF880, BDH2, KRT8, DNMBP, PRICKLE1, FMO5, NPAS2, PKIB, AGPAT3, DHFR2, SGK2, MXRA7, SAMD10, GJB1, ZDHHC13, TMEM205, DCTN3, C1GALT1C1, CBX7, GCHFR, SMTN,
RANBP1, BACE2, WFDC3, GDA, PABPC4, APAF1, BCL11B, GLB1L2, SYNGR2, EHMT2, KIF4B, CCL15, MMP28, NTN4, REEP6, PRDX3, ZNF219, GYS1, GPI, ADGRF1, SUMF1, NHERF4, RAD54B, UNC5A, PNPO,
TFDP3, NREP, AGO1, MMAB, NR1I2, MRPL46, RBL1, GSTP1, PRKACB, HERC6, PLEKHG6, PRELID2, FAM162A, TTC39A, AKR1C4, PCSK7, SLFN13, ADAM19, SPNS3, UACA, CEACAM7, IL1B, IFT81, SAMD12, ACOT7,
RALGAPA2, MR1, TCF7L1, C2CD5, SULT1A3, RAPGEFL1, GINS1, NINJ1, PKDCC, AOAH, RPEL1, BRIP1, PIK3R3, GDPD5, PLCH1, SAMHD1, SIGMAR1, USP13, GGTLC1, UROS, MAST2, SEMA3A, FABP4, TNFSF15, FGL1,
TMEM123, PSMB6, PRPS2, AK3, KLK6, PSME1, CAPN5, TFF3, CD46, SGO2, DMTN, PPARGC1B, CLU, PSD4, RHOU, LIPA, KRT16, SLC44A3, BEX3, DHFR, ASS1, CHEK2, ADD3, BOLA3, BCO2,
FDFT1, KCNAB2, NCAPG, GCDH, PSG9, GALNT5, PPP1R14D, C3, RIGI, AIG1, TMEM94, MICOS10-NBL1, CLSTN1, PPARG, NAXE, MRPL4, CENPX, CAVIN2, IL15, TAP1, KALRN, SLCO4A1, EMC10, NTRK2, ABCC5,
SPTBN2, PHLDB1, PIK3AP1, ZDHHC12, PIK3IP1, MYORG, FABP2, PLEKHG1, ZMYM3, SAMM50, IVNS1ABP, B2M, RNPEP, POP5, CIDEC, ZNF735, STON2, RNASEH2C, PDE9A, SULT1C2, PCSK6, MCF2L, NCAPG2, ACLY, HAUS5,
TMEM63A, MOSPD3, CLYBL, TFEB, ITGB6, PCSK5, OAS2, PLXNB1, NUDT1, PRMT1, ABCG2, MUC4, OASL, COL6A1, ENPP1, TTC13, TSPAN8, TOMM40L, PPM1M, SLC39A8, KATNB1, SLC25A1, SLC30A10, CYP2S1, PHPT1,
ICAM2, ZHX3, FGFR3, AQP7B, SULF2, FASTKD3, TRAP1, VWA1, PLA2R1, MYO6, RBP4, SYNPO, CRIP1, POLR3B, LMNB1, BRMS1L, AKR7L, DNASE2, RBM24, KIF20A, FXYD3, SPTLC3, TRIM14, ALKBH6, PTPRJ,
NAGPA, PSMB8, PSG7, SLC16A5, ZFP69, BRD8, SEC14L4, HNF1A, LIMCH1, CRACDL, RETREG1, OSBPL7, EEF1A2, CCL23, ZFP36L2, RFX2, TM4SF20, SLFN12, MPND, CRISPLD2, CC2D2A, TLR4, TMEM106C, FBXO32, TMEM160,
ASAH1, FARS2, MAOB, GOLM1, RAB11FIP4, SLC46A1, OTULINL, HIP1R, DUOXA2, DBI, FAM111A, EVPL, FHOD3, KLK8, SOX8, AKR1C1, TSC1, CCN6, MTFMT, PNPLA7, JPH2, FBXO34, CORO1A, IKBKE, ENDOD1,
MAN2A2, BIRC3, SERINC5, CPVL, SLC44A4, ATP8A1, NSMCE1, LPAR6, LUM, RILP, ASL, CDC45, CDX2, ZFP64, TUBB, MCAT, TCIRG1, HELLS, NEURL3, PRXL2A, UPK3B, FAM168A, PARP9, EAF2, MCM10,
PFKP, OGFOD3, CLIC3, GASK1B, NAPRT, ZNF506, SCIN, NUP205, APOL1, HTR1D, COBL, TYMS, RAP1GAP, SMIM3, TRIB2, WLS, ISG15, SLC26A3, CIT, ATP13A2, EDAR, TIMELESS, CENPS-CORT, ITGB8, KNOP1,
SRRM3, UNG, DOK4, RMND5A, ADCY6, RIPOR3, KCTD6, CC2D1A, DPCD, PLXNB2, SMPDL3B, HCAR1, PLS1, APOBEC3F, PEMT, PPL, TMEM14A, TTC9C, PDE3B, SELENBP1, SPR, NME4, GCAT, UHRF1, SLC2A6,
MMP15, GLYCTK, LGALS3, TMEM144, PPFIBP2, PTGDS, CHML, GLCCI1, TMEM37, TOP2A, USP54, CNTNAP3, ACOX2, AP1B1, DISP1, CISD3, PAFAH1B3, KCTD3, ORAI2, SDHAF3, ZCCHC4, KIF4A, SAMD9L, LGR4, CMBL,
DACT1, AGMAT, HEPH, ELFN2, NTHL1, TACC3, GMCL2, GALM, ZNF703, MVB12B, NAA40, ZDHHC3, TSPAN33, SEMA4G, CKMT1A, LPCAT4, FOXM1, ITPR1, C5AR1, CFB, TP53I11, OBSL1, RFX5, ENTPD8, PSG4,
MRPL12, MPG, CEACAM5, APP, KIFC1, CARNS1, SOWAHA, NMT2, CNFN, TMX3, HPDL, PPIP5K2, ELMO3, USP30, KRT18, RFLNA, SHROOM3, BMP4, SMARCC2, IDH2, KNSTRN, TOB1, RASD2, KCNH2, SORD,
ACADSB, VGLL3, SMIM22, SLC6A6, RIPK4, ZNF467, SMIM1, RRM2, TNFSF13, SLC15A1, MYOF, THSD7A, ABCA2, CLRN3, HADH, RAB40A, NDRG4, SULT2B1, SLC47A2, BCAM, HACL2, PLSCR4, PADI2, ZDHHC20, MATR3,
GJB2, IFIT1, GRAMD1B, GPR160, MXRA8, HTRA1, SCNN1A, ENTREP3, KMO, NDUFAF8, CABP1, FUT2BP, SUCLG2, LDHD, ERBB3, HFE, CHMP2B, AMPD2, FYCO1, CHST4, TXNRD1, GPD1, POLR3K, PSG6, DDX11,
TFDP1, ZNF2, SLC12A2, SIRT7, RHPN1, FBP1, AGBL5, KIF15, TICRR, CCDC148, PIMREG, PTGES, PIM1, VIL1, STING1, AQP3, VCAN, MMP1, GALNT6, SPTLC2, ETV4, CRYM, ATAD1, RAPGEF4, DLGAP5,
SCFD2, KIF18A, COX11, GGTLC2, COL5A2, FAM221A, IPO8, DRD2, KDM1A, POLR2M, FABP5, COMMD3-BMI1, CSTF2, CEACAM6, ZWINT, FASN, GSTM4, FRMD3, CEP41, CHST2, TBC1D10A, THBS2, TXNDC17, ZC3H12D, TTYH3,
NUDT12, APOL3, EPCAM, TEDC2, PRR15, AKIP1, HOXC12, BUB1, MALL, UGT1A1, CA12, CALHM2, RNF8, LIMK1, CEP152, COQ2, DSCC1, FOXL2

Study: PMC9548179
